Organism: Homo sapiens
Source: ChIP-Atlas target genes
Method: ChIP-seq peaks within 1 kb of the transcription start site, averaged over public experiments; at most 1,000 genes are listed

Genes ranked by mean peak score (18):
- TTC1 (tetratricopeptide repeat domain 1)
- RND1 (Rho family GTPase 1)
- CYP4F11 (cytochrome P450 family 4 subfamily F member 11)
- NOL6 (nucleolar protein 6)
- MTO1 (mitochondrial tRNA translation optimization 1)
- SOX8 (SRY-box transcription factor 8)
- LMF1 (lipase maturation factor 1)
- STAT6 (signal transducer and activator of transcription 6)
- TEX19 (testis expressed 19)
- GBA1 (glucosylceramidase beta 1)
- COL6A1 (collagen type VI alpha 1 chain)
- MED21 (mediator complex subunit 21)
- TMEM98 (transmembrane protein 98)
- SPRING1 (SREBF pathway regulator in golgi 1)
- RNFT2 (ring finger protein, transmembrane 2)
- DEDD (death effector domain containing)
- PTPRU (protein tyrosine phosphatase receptor type U)
- RAB7B (RAB7B, member RAS oncogene family)

Factor: ZNF292 (zinc finger protein 292)
